Organism: Caenorhabditis elegans
Source: WormEnrichr library GO Biological Process AutoRIF Predicted zscore
Set type: genes predicted for the term from their co-expression with genes already linked to it

Genes (200):
unc-79, syd-1, cla-1, dpy-21, egl-2, grk-1, hlh-30, dkf-2, unc-34, tbc-8, unc-104, unc-70, zag-1, plx-1, sipa-1, W06H8.6, nsy-1, jip-1, K09F5.6, AC8.3, chd-7, wnk-1, clip-1, daf-5, DH11.5,
kpc-1, B0198.3, klp-4, unc-13, unc-77, unc-10, sax-7, zfp-1, nhr-88, ccb-1, lin-59, ddr-2, F26F12.3, qui-1, unc-31, toe-4, let-526, afd-1, trk-1, sulp-1, dnbp-1, tom-1, twk-2, unc-73, F07C6.4,
cls-3, mpz-1, dep-1, tpa-1, din-1, daf-8, scd-1, hda-4, rpm-1, unc-9, rbf-1, che-3, fmil-1, egl-8, pry-1, mgl-2, sma-9, Y64G10A.7, nca-2, pkc-1, arcp-1, F32B5.7, ctbp-1, unc-14, unc-36,
Y43F8C.3, mig-38, unc-80, unc-26, che-12, ptl-1, inx-1, hmr-1, olrn-1, ist-1, pqn-41, aex-3, dop-5, cpna-5, trp-2, mgl-3, zoo-1, W03G11.4, lin-14, bam-2, daf-19, daf-3, unc-103, dlk-1, akap-1,
T28B11.1, ptp-3, jph-1, cfi-1, miz-1, ten-1, dgk-1, unc-44, zfh-2, mig-39, cest-19, pis-1, myrf-2, F39C12.1, pac-1, max-1, fln-2, vps-50, rgs-6, K10C3.4, unc-18, frm-7, syd-2, frm-3, T04C9.1,
nhr-1, spc-1, frm-1, R04E5.8, unc-7, unc-53, F54C8.6, tub-2, daf-1, unc-33, nlr-1, wdfy-3, ddr-1, cbp-1, F33G12.6, ptp-1, nhl-3, gpcp-1, F10E7.9, Y50D7A.8, egl-10, ida-1, pitp-1, mnk-1, K05F1.6,
egl-30, unc-83, M02E1.1, C24A8.6, plx-2, hif-1, plc-1, magi-1, madd-2, Y54G2A.26, unc-16, egl-27, F28E10.1, slo-1, vab-1, dip-2, ckr-2, AC8.10, rbc-1, camt-1, sup-37, unc-41, Y39G10AR.11, nep-11, nog-1,
dgk-3, egl-19, pdfr-1, gei-8, gpb-1, dgk-5, syg-1, apa-2, ZK287.1, gbb-1, mfsd-6, jac-1, F28C1.3, jnk-1, dsh-1, grk-2, nrx-1, nhl-2, lst-6, ilcr-1, ldb-1, M03C11.1, bug-1, C34F6.10, dyn-1

Gene list: positive regulation of gene expression (GO:0010628)
